# sleep homeostasis

Organism: Danio rerio
Source: ZFIN single-gene phenotypes, by affected structure or process
Aspect: biological process

A homeostatic process in which the drive for sleep increases sleep propensity with prolonged wakefulness.

Genes whose perturbation gives this phenotype (1):
- ints1 (integrator complex subunit 1): (decreased process quality) ints1<tlv14/tlv14> ZDB-PUB-240828-5; (decreased process quality) ints1<tlv13/tlv13> ZDB-PUB-240828-5

Identifier: GO:0160060
Parent terms: is a multicellular organismal-level homeostasis
